GO term: RNA polymerase I preinitiation complex assembly
Species: Arabidopsis thaliana
Database: Gene Ontology annotations
Description: The formation of a large multiprotein-DNA complex that self-assembles on gene promoter through the sequential recruitment of the general initiation factors that compose the preinitiation complex (PIC) (which includes including UBF, SL1, RRN3 and TBP in human). The PIC engages RNA polymerase I on its DNA template strand and sparks polymerization of the first few RNA nucleotides.
Identifier: GO:0001188
Synonyms: RNA polymerase I transcriptional preinitiation complex assembly
Parent terms: is a transcription preinitiation complex assembly; part of transcription initiation at RNA polymerase I promoter
Aspect: biological process
Evidence codes: IBA biological aspect of ancestor; IEA electronic annotation; ISS sequence or structural similarity

Genes annotated directly (4):
- AT3G13940 (DNA binding / DNA-directed RNA polymerase): involved in, IBA
- AT1G42615 (TATA box-binding protein associated factor RNA polymerase I subunit B): involved in, IEA
- MEE12 (maternal effect embryo arrest 12): involved in, IEA; ISS
- AT3G18310 (TATA box-binding protein associated factor RNA polymerase I subunit C): involved in, IEA
